AHRR (aryl hydrocarbon receptor repressor)
Homo sapiens, ChEA3 tissue library, other lower GI

Content: genes co-expressed with the factor in samples of this tissue

Co-expressed genes (300):
ITGA11, KRTAP1-5, RP5-878I13.2, LTBP2, LOXL4, F2R, CTD-2228K2.1, PCDHGA12, VAX2, THBS2, LOXL2, VAT1L, SYPL2, INSYN2B, TRAM2, PCDHGB7, CLDN11, LOX, DKK3, RP11-730A19.9, TIMP2, OLFML2A, GPNMB, SPOCK1, AC012065.5,
PCDHGA11, ZMAT3, GJA3, ASAP1, RND3, TNFRSF19, BDKRB2, KIF26B, DRAM1, C14orf132, PRELP, PPM1AP1, FRMD6, EHD3, RP11-563H6.1, ADAM12, PCDHGB1, GDF1, IRX2-DT, SCN8A, LAMA1, RP11-195F19.29, CYP2F2P, CEMIP, TPP1,
KLF17P2, RPLP1P13, S1PR3, PCDHGA3, MTND4P14, PCDHGA4, SEPTIN11, FAM43A, ALDH1L2, EDA2R, DPY19L2P5, GPR176, PRKCA, OR2AG2, OXTR, FADS2, PEAR1, PXDN, AC008522.1, PCDHGB5, ANTXR1, SPMAP2L, EPAS1, HS3ST3A1, ARHGAP23,
HTR1B, RP11-310H4.6, NETO1, SCD, EXT1, HLA-U, SERINC4, PCDHGA7, GS1-184P14.2, AXL, ULBP2, DIRC1, HCN2, DUSP7, SPOCD1, AC004231.7, FOXL2NB, AC004057.1, CSMD2, FMN2, RAB3B, ACVR1, PCDHGB2, RECK, MARCHF4,
PDCD1LG2, BACE1, MMP2, FBXL7, MKX, PLBD2, GBX2, RP11-212D19.4, RPS26P15, L1CAM, HOXD10, SH3PXD2A, GOLGA7, STS, KRT34, AFAP1, MAP1LC3B, OR2S1P, CITED2, PRRX1, TGFBI, XPOT, ULBP3, HTR2B, MYH9,
RP11-100G15.7, MXRA5, STC2, KIRREL1, KDELR3, MMP14, BICC1, FILIP1L, ADRA1D, AC000078.5, F2RL2, FAP, SLC6A9, KCND2, ST6GALNAC4P1, FBLN5, PDGFRB, PCDHGA10, SRPX2, SPHKAP, FGF7, NID2, TFAP2C, MOSPD1, C1orf198,
RAI14, IRX2, RP4-614C10.1, COL6A3, SLC16A2, KIF3C, RP11-589M4.4, SYT11, GABRA5, PCDHGA2, SULF1, EVC, SLC1A5, GARS1, TRBV12-4, RP11-111F5.2, GLI2, GRIN2A, PCDHGA9, CDH13, DSEL, CTIF, SPRED2, FTL, MRC2,
PTGFRN, COL8A1, TGFB1, LRP1, PXK, COL12A1, NTF4, CALD1, ZSWIM5P1, NT5E, DUSP10, NUAK1, BAG2, TSSK5P, AC018696.1, NR2F2, SPMAP2, FARP1, MGAT5, CNNM1, GLIS1, RP11-434C1.4, FHL2, RP11-72M10.4, PDGFD,
SLC7A11, RP11-403B2.3, LPCAT2, CALU, ARHGAP24, UBAP2L, GORASP2, RP11-438J1.1, ELSPBP1, PATL1, ZBTB4, FOXO3B, GNA12, MFAP4, PRNP, NID1, TEX261, VCL, TPM4, AC012671.2, MSANTD3, DOCK11, TEAD1, MASP1, RP11-989E6.13,
MTCL1, PCDH10, PSG5, RPL23AP45, VEGFC, MAGOH3P, DLX2, KLHL29, RP11-541M12.3, ARNT2, CTA-253N17.1, SRP68P3, NXPH4, RP11-560O20.1, CTD-3088G3.4, EHD2, FOLR3, ECE1, CD44, AK5, VASN, SCRN1, KRTAP2-3, PHTF2, CDC42EP3,
SYNJ2, ARHGEF2, YWHAQP6, LATS2, SLC2A10, GAL3ST2, PCDHGA1, FAM180A, NDST1, FADS1, TNFSF18, CEACAMP7, CBS, SLC41A1, TBC1D20, UBQLN2, CDK2AP1, OR1F2P, RP11-339B21.8, CLMP, RHBDD1, WASF3, BCAR1P2, CDK15, IL20,
PHB1P21, SH2D5, GPR137B, DPYSL2, SPON2, IRS1, HOXD13, HTR6, PTGFR, ARCN1, PCDHGB3, PDGFC, PARVA, RP11-566K19.5, DAB2, VGLL3, C1QTNF7, BCAR1P1, ATP8B2, DNM1P34, S100A5, RP5-1142J19.2, WNK1, FYCO1, PHF21A
